Organism: Homo sapiens
Source: Harmonizome dataset DISEASES Text-mining Gene-Disease Association Evidence Scores
Set type: disease
Association: gene-disease associations from automated text-mining of biomedical literature
Measurement: association by text-mining

Genes (41):
SS18 SSX1 SSX2B CREB3L1 CD99 CLDN10 EWSR1 SSX4 SSX4B ATF1 ELF3 CLDN7 PAEP FUS KRT7 ETV4 CLDN5 CLDN4 FLI1 MUC4 MET B3GAT1 HMBS CD34 EZR
CLDN1 OAT KRT18 ENO2 CDH2 OCLN CDX2 TJP1 CDH1 RUNX2 CALB2 NKX2-1 PCNA TNC KDR BACE1

Set: biphasic synovial sarcoma
